# IRF

Organism: Homo sapiens
Source: Harmonizome dataset MotifMap Predicted Transcription Factor Targets
Set type: transcription factor
Association: target gene-transcription factor associations predicted using known transcription factor binding site motifs
Measurement: association by computational motif search

tripartite motif containing 63, E3 ubiquitin protein ligase. This gene encodes a member of the RING zinc finger protein family found in striated muscle and iris. The product of this gene is an E3 ubiquitin ligase that localizes to the Z-line and M-line lattices of myofibrils. This protein plays an important role in the atrophy of skeletal and cardiac muscle and is required for the degradation of myosin heavy chain proteins, myosin light chain, myosin binding protein, and for muscle-type creatine kinase. [provided by RefSeq, Feb 2012] (NCBI Entrez Gene Database, 84676)

Genes (12):
IFNB1, USP42, IFIT2, ARHGAP30, KAT2A, TAP1, ZBTB44, LY86, B2M, GRK6, CRTC2, LMO7
